Organism: Homo sapiens
Source: Probes & Drugs

Targets (9):
- CASP1 (caspase 1): biochemical pActivity 5.8
- GAA (alpha glucosidase): biochemical pActivity 4.45
- M1AAP: biochemical pActivity 4.11
- CASP7 (caspase 7): biochemical pActivity 5.7
- KDM4E (lysine demethylase 4E): biochemical pActivity 6.1
- ALDH1A1 (aldehyde dehydrogenase 1 family member A1): biochemical pActivity 4.55
- HSD17B10 (hydroxysteroid 17-beta dehydrogenase 10): biochemical pActivity 5.1
- HPGD (15-hydroxyprostaglandin dehydrogenase): biochemical pActivity 4.55
- MAPK1 (mitogen-activated protein kinase 1): biochemical pActivity 5.5

Compound: PD228774
